# Human rhinovirus B93 full_polyprotein 1..2178

Organism: Homo sapiens
Source: Enrichr library Virus-Host PPI P-HIPSTer 2020
Set type: human proteins that interact, or are predicted to interact, with a virus or viral protein
Resource: http://phipster.org/

Genes (95):
CTNNB1, HAPLN1, FBLN7, B2M, YWHAB, EZR, ATM, TRGV3, HSPA5, RBL2, NPM1, WASF1, KIR3DS1, SELP, PAICS, VSTM2B, YWHAZ, YWHAE, VCAM1, CD4, MCM7, ICAM1, CBX5, SVEP1, SOS2,
CTLA4, VARS1, YWHAQ, PFAS, LILRB1, APP, EP300, FMNL1, STAT3, STAT1, SUMO2, ELAVL1, TARS1, FN1, CD46, TERF2, DIAPH1, BRCA1, RAD23B, CSNK2A1, TAP1, PKM, YWHAG, TIMD4, CDK2,
CD8A, BAG3, NMT1, ARHGEF4, VCP, SCN2B, RB1, GSK3B, CSMD3, SQSTM1, CFHR4, TRIM28, SRPX, GRB2, CD79B, SRC, JAML, CD101, CSMD1, MPZL3, CD8B, CD55, UBC, SRPK2, EGFR,
CSMD2, TERF1, YLPM1, YWHAH, SFN, CFHR3, EVL, TP53, C4BPA, CFHR5, IGSF3, CUL1, TRIB3, CFH, LILRB2, FASLG, DAAM1, RBL1, ERBB2, ICOS
